VB9
Caenorhabditis elegans, Alliance of Genome Resources curated wild-type expression

Ventral cord motor neuron, innervates ventral body muscles

Identifier: WBbt:0004627
Parent terms: is a ventral cord neuron; is a VB neuron

Genes expressed here (37):
- ace-2 (Carboxylic ester hydrolase): (Nematoda Life Stage, in situ reporter) PMID:26705699
- acr-2 (Acetylcholine receptor subunit beta-type acr-2): (Nematoda Life Stage, in situ reporter) PMID:33378642
- acr-5 (Acetylcholine receptor subunit alpha-type acr-5): (Nematoda Life Stage, in situ reporter) PMID:33378642
- bnc-1 (Basonuclin zinc finger protein homolog): (adult Ce, expression assay) PMID:28677525; (larva Ce, expression assay) PMID:28677525
- ceh-100 (Homeobox domain-containing protein): (L4 larva Ce, expression assay) PMID:32814896
- ceh-12 (Homeobox domain-containing protein;Homeobox protein ceh-12): (Nematoda Life Stage, in situ reporter) PMID:17289921; (L4 larva Ce, in situ reporter) PMID:32814896
- ceh-18 (Homeobox protein ceh-18;POU domain protein): (L4 larva Ce, in situ reporter) PMID:32814896
- ceh-20 (Homeobox protein ceh-20): (L4 larva Ce, expression assay) PMID:32814896
- ceh-21 (Homeobox protein ceh-21): (L4 larva Ce, in situ reporter) PMID:32814896
- ceh-30 (Homeobox protein ceh-30): (L4 larva Ce, in situ reporter) PMID:32814896
- ceh-38 (Homeobox protein ceh-38;One cut domain family member): (L4 larva Ce, in situ reporter) PMID:32814896
- ceh-39 (Homeobox protein ceh-39): (L4 larva Ce, in situ reporter) PMID:32814896
- ceh-41 (Homeobox domain-containing protein): (L4 larva Ce, in situ reporter) PMID:32814896
- ceh-44 (Homeobox protein cut-like ceh-44): (L4 larva Ce, expression assay) PMID:32814896
- ceh-48 (One cut domain family member): (L4 larva Ce, in situ reporter) PMID:32814896
- ceh-58 (Homeobox domain-containing protein): (L4 larva Ce, expression assay) PMID:32814896
- ceh-74 (Homeobox domain-containing protein): (L4 larva Ce, in situ reporter) PMID:32814896
- ceh-82 (Homeobox domain-containing protein): (L4 larva Ce, in situ reporter) PMID:32814896
- ceh-88 (Homeobox domain-containing protein): (L4 larva Ce, in situ reporter) PMID:32814896
- ceh-89 (Homeodomain-only protein): (L4 larva Ce, expression assay) PMID:32814896
- cfi-1 (AT-rich interactive domain-containing protein cfi-1): (adult Ce, in situ reporter) PMID:28677525; (larva Ce, in situ reporter) PMID:28677525
- cho-1 (High-affinity choline transporter 1): (Nematoda Life Stage, in situ reporter) PMID:26705699
- dbl-1 (Protein dbl-1): (Nematoda Life Stage, in situ reporter) PMID:9847238
- del-1 (Amiloride-sensitive sodium channel subunit alpha;Degenerin del-1): (L3 larva Ce, in situ reporter) PMID:28677525; (L2 larva Ce, in situ reporter) PMID:28677525; 2 more
- exc-7 (RRM domain-containing protein): (newly molted young adult hermaphrodite Ce, expression assay) PMID:32550450
- flp-3 (TPLGTMRF-amide): (dauer larva Ce, in situ reporter) PMID:33378642
- lin-39 (Homeobox protein lin-39): (L4 larva Ce, in situ reporter) PMID:32814896; (Nematoda Life Stage, expression assay) PMID:31902393; 1 more
- lin-41 (Protein lin-41): (Nematoda Life Stage, expression assay) PMID:35622497
- mab-5 (Homeobox protein mab-5): (L4 larva Ce, in situ reporter) PMID:32814896; (Nematoda Life Stage, in situ reporter) PMID:35226663
- nsy-7 (Transcription factor nsy-7): (L4 larva Ce, in situ reporter) PMID:32814896
- pag-3 (Zinc finger protein GFI1 homolog pag-3): (Nematoda Life Stage, in situ reporter) PMID:9169852; (Nematoda Life Stage, immunohistochemistry) PMID:11923211
- unc-17 (Vesicular acetylcholine transporter unc-17): (Nematoda Life Stage, in situ reporter) PMID:26705699
- unc-3 (Transcription factor unc-3): (Nematoda Life Stage, expression assay) PMID:31902393
- unc-6 (Netrin unc-6): (Nematoda Life Stage, in situ reporter) PMID:8562088
- unc-62 (Homeobox protein unc-62): (L4 larva Ce, in situ reporter) PMID:32814896
- vab-3 (Paired box protein 6 homolog): (L4 larva Ce, in situ reporter) PMID:32814896
- zfh-2 (Zinc Finger and Homeobox;Zinc finger homeobox protein 4;Zinc finger protein): (L4 larva Ce, expression assay) PMID:32814896
